Organism: Homo sapiens
Source: Enrichr library Rare Diseases AutoRIF ARCHS4 Predictions
Set type: genes associated with a disease
Resource: https://amp.pharm.mssm.edu/geneshot/

Genes (200):
RDH16, ENTPD5, GJB1, APOH, BHMT2, POR, ORM2, APOC2, C3, SLC22A1, UGT2B15, CYP2B6, CFHR1, FGG, GYS2, PGLYRP2, ABCG5, CFHR4, PCK2, RBP4, TMPRSS6, ADH6, AKR1C4, OTC, SLC38A3,
SULT2A1, SLCO1B1, NR1I2, BAAT, HMGCS2, SERPINA10, PLA2G12B, ABCG8, SERPINA11, HPX, ITIH1, UGT2B7, A1BG, APOC4-APOC2, G6PC1, SHMT1, EHHADH, GLYCTK, C9, SLC25A47, PROC, HPR, HP, CFI, ANG,
HGD, HPN, GLYAT, UGT1A9, C8B, SERPIND1, C6, ACY1, SDS, CFHR3, HPD, F12, SAA4, HGFAC, UROC1, HABP2, ADH4, HYAL1, RGN, AOX1, CYB5A, HRG, ABCC6, C2, AGXT,
MST1, SLC27A2, FGA, CYP4A11, MAT1A, F2, UGT1A1, LDHD, MTARC2, NAT2, AGT, A1CF, KLKB1, MLXIPL, TF, CPN2, C8A, HNF4A, ACOT12, CFB, ITIH4, FGB, PLGLB2, ACSM2A, SERPINF2,
APOF, ACSM5, HSD17B6, FMO5, CYP2E1, AMDHD1, UGT1A4, KHK, C4BPA, DPYS, APOC3, CYP2C18, MTND4P20, MASP2, UGT1A3, C5, APOA5, PON1, ARG1, C4A, GBP7, GLYATL1, ASGR1, APCS, FTCD,
GNMT, UGT2B10, TFR2, FGL1, EPHX1, NR1H4, ACOX2, PRODH2, ACSM2B, C3P1, TAT, ABCB4, PIPOX, APOC1, ABCB11, AGXT2, SEC16B, ALDH4A1, DMGDH, CYP8B1, ORM1, HAO2, SERPINA4, FETUB, FCN2,
AMBP, TMEM82, ALB, ITIH3, HAO1, PAH, BHMT, KNG1, LPA, INHBC, MBL2, RBP5, ASGR2, RP4-608O15.3, ADH1A, SLC10A1, SLC28A1, GCKR, F13B, ALDH1L1, AFM, ADH1C, RP5-966M1.6, TDO2, C4B,
ANGPTL3, CYP2A6, CYP2C8, CYP2C9, AADAC, SLC22A7, FMO3, PLG, SERPINA1, VTN, GPT, UGT2B4, F9, CYP2D6, SERPINC1, CYP4F2, CPB2, F7, CFHR2, SARDH, PCK1, F11, CFHR5, SLC2A2, CYP4A22

Gene list: Inborn amino acid metabolism disorder
